Organism: Homo sapiens
Source: MSigDB 2026.2.Hs, GO biological process

Members (17):
ADCY10, DNMT1, E2F3, IGF1, MFN2, MIR1-1, MIR138-1, MIR140, MIR17, MIR21, MIR210, MIR24-1, PDCD4, PPARG, PRNP, SLC7A5, SOD2

Set: GOBP_VASCULAR_ASSOCIATED_SMOOTH_MUSCLE_CELL_APOPTOTIC_PROCESS
vascular associated smooth muscle cell apoptotic process
Exact source: GO:1905288
